Relations of Homo sapiens GNAT1 in MSigDB transcription factor motif sets, through Pathway Commons

GNAT1 has its expression controlled by LEF1; MYB; MYOG; PTF1A; ZEB1.